# Negative Regulation of G2/M Transition of Mitotic Cell Cycle (GO:0010972)

Organism: Homo sapiens
Source: Enrichr library GO Biological Process 2026
Set type: genes annotated to a Gene Ontology biological process
Resource: http://www.geneontology.org/

Genes (36):
- ABRAXAS1 (abraxas 1, BRCA1 A complex subunit)
- ATR (ATR checkpoint kinase)
- AURKB (aurora kinase B)
- AVEN (apoptosis and caspase activation inhibitor)
- BABAM1 (BRISC and BRCA1 A complex member 1)
- BABAM2 (BRISC and BRCA1 A complex member 2)
- BARD1 (BRCA1 associated RING domain 1)
- BRCA1 (BRCA1 DNA repair associated)
- BRCC3 (BRCA1/BRCA2-containing complex subunit 3)
- CDK5RAP3 (CDK5 regulatory subunit associated protein 3)
- CHEK1 (checkpoint kinase 1)
- CHFR (checkpoint with forkhead and ring finger domains)
- CHMP4C (charged multivesicular body protein 4C)
- ETAA1 (ETAA1 activator of ATR kinase)
- FHL1 (four and a half LIM domains 1)
- GPR132 (G protein-coupled receptor 132)
- GTPBP4 (GTP binding protein 4)
- HEXIM2 (HEXIM P-TEFb complex subunit 2)
- INIP (INTS3 and NABP interacting protein)
- INTS3 (integrator complex subunit 3)
- MRE11 (MRE11 double strand break repair nuclease)
- NABP1 (nucleic acid binding protein 1)
- NABP2 (nucleic acid binding protein 2)
- NBN (nibrin)
- PABIR1 (PP2A Aalpha (PPP2R1A) and B55A (PPP2R2A) interacting phosphatase regulator 1)
- PDIK1L (PDLIM1 interacting kinase 1 like)
- PINX1 (PIN2 (TERF1) interacting telomerase inhibitor 1)
- PKMYT1 (protein kinase, membrane associated tyrosine/threonine 1)
- RAD50 (RAD50 double strand break repair protein)
- RBBP8 (RB binding protein 8, endonuclease)
- RFPL1 (ret finger protein like 1)
- STK35 (serine/threonine kinase 35)
- UIMC1 (ubiquitin interaction motif containing 1)
- VPS4A (vacuolar protein sorting 4 homolog A)
- WEE1 (WEE1 G2 checkpoint kinase)
- ZFYVE19 (zinc finger FYVE-type containing 19)
